EML2 (Homo sapiens): relations recorded in MSigDB transcription factor motif sets

EML2 has its expression controlled by ELK1; FOXN1; PAX4.